Organism: Rattus norvegicus
Source: Gene Ontology annotations
Aspect: biological process
Evidence codes: ISO sequence orthology

Genes annotated directly (2):
- Wnt4 (Wnt family member 4): acts upstream of or within, ISO
- Wnt9b (Wnt family member 9B): acts upstream of or within, ISO

Further genes annotated to more specific terms (4):
Sox9, Pax8, Sox8, Pax2

GO term: metanephric tubule formation
The developmental process pertaining to the initial formation of a metanephric tubule.
Identifier: GO:0072174
Parent terms: is a epithelial tube formation; part of metanephric tubule morphogenesis
Child terms with annotated genes: metanephric nephron tubule formation (4)
